BARHL2 human tf ARCHS4 coexpression
Homo sapiens, Enrichr library ARCHS4 TFs Coexp

Set type: genes whose expression correlates most with the named gene across public RNA-seq samples
Resource: http://amp.pharm.mssm.edu/archs4

Genes (299):
AC079150.2, ADCY2, ADGRG1, ADRA1D, AGAP1, ANKRD33, APBB1, APC2, APLP1, ARHGAP33, ARL9, ARVCF, ASPHD1, ATCAY, ATP1A3, ATP2B3, ATP6V1G2, BAALC, BACE1, BCORL1, BNIP3P4, BRF2, BRSK2, BSN, CA11,
CABP7, CACNA1B, CACNA1G, CACNG7, CADM3, CALY, CAMK2N2, CAMTA1, CASTOR3P, CBLN1, CBLN3, CCDC184, CCDC34, CCNI, CCNO, CDK5R2, CDKN1C, CELF3, CELF5, CELSR3, CEND1, CERK, CHN2, CHRNA4, CHST8,
CLIP3, CLVS2, CMIP, CNIH2, CNTFR, CNTN2, CPLX2, CRHR1, CTD-2218G20.1, CTD-3193K9.1, CTNND2, CTXN1, DCC, DDAH2, DIRAS2, DLG4, DMRTA2, DNER, DPYSL3, DPYSL5, DRC5, DTX3, EBF3, ELAVL3, ELAVL4,
ENO2, EOMES, EXD3, FAM131B, FAM131C, FAM219A, FBLL1, FEZF1, FIMP1, FNDC5, GABRA6, GABRD, GAL3ST4, GAP43, GDAP1L1, GDF1, GDI1, GFY, GJD2, GNAS, GNAZ, GNG3, GNG8, GOLGA7B, GPC2,
GPM6A, GPR153, GPR162, GPR179, GRIN2C, GRM4, GTF2IP1, H3P36, H3P6, HIGD1C, HNRNPA1P40, HRH3, HSP90AB2P, IFT27, IGLJ3, IGSF21, INA, INSM1, IQSEC3, ISLR2, JPH3, JPH4, KCNJ9, KCNQ2, KHDRBS3,
KIF3A, KIF3C, KIF5C, KLC1, KLHDC9, KLHL35, LCMT2, LDOC1, LHFPL4, LHX1, LHX2, LHX9, LINGO1, LINGO2, LMO2, LMTK3, LRRC4B, LSM14B, MADD, MAP1B, MAP1LC3A, MAP6, MAPK11, MAPK4, MAPK8IP2,
MAPT, MCF2L, MDGA1, METTL21AP1, MINDY2, MMP24OS, MPP3, MRPL49P1, MT-ND3, MTND2P21, MTUS2, MYO16, MYT1, NACAD, NALF1, NAV1, NCAM1, NCMAP, NDN, NDRG4, NEFL, NEFMP1, NFASC, NICOL1, NKAIN4,
NLGN1, NMNAT2, NPB, NPM1P40, NRN1, NRXN2, NXPH3, NXPH4, NYAP1, ODAD4, OLFM1, PAK5, PALM, PCBP4, PCDHA7, PCDHGB3, PHF21B, PNMA8B, POU1F1, PPFIA4, PPP2R5B, PRKCG, PRR35, PRR36, PRRG3,
PRRT2, PSG2, PTPDC1, RAB15, RBFOX3, RCAN2, REEP2, RIMS3, RP11-147I11.1, RP11-158M2.6, RP11-283C24.2, RP11-307E17.11, RP11-325O24.5, RP11-400G3.3, RP11-409C19.2, RP11-543B16.1, RP3-403A15.1, RP4-569D19.5, RP4-631H13.5, RP4-785G19.2, RP5-1097F14.1, RP5-878I13.1, RPL21P112, RPL30P13, RPS15AP38,
RUNDC3A, RUSC1, SAMD14, SBK1, SCAMP5, SCRT1, SEPTIN3, SEZ6L2, SHC2, SHD, SHF, SINHCAFP3, SLC12A5, SLC22A17, SLC2A4, SLC8A2, SLIT1, SNN, SORCS2, SRCIN1, SRRM3, SSBP3, STAG2, STMN2, STMN3,
STMN4, STX1B, STXBP1, SULT4A1, SV2A, SVBP, SYN1, SYP, SYT11, SYT17, SYT2, SYT3, TAC3, TAGLN3, TBR1, TCAF1, TCEAL5, TMEM114, TMEM121B, TMEM163, TMEM178A, TMEM35A, TMEM59L, TMEM81, TOLLIP,
TREH, TRH, TTBK1, TTC9B, TUBA1A, TUBB2B, TUBB4A, UBE2QL1, UCHL1, UNCX, VPS37D, VSTM2B, WDR86, XPA, ZBTB46, ZC3H13, ZCCHC12, ZFTA, ZIC1, ZIC5, ZNF804A, ZSCAN18, ZSCAN20, ZSWIM5
